# M.vlpp

Organism: Caenorhabditis elegans
Source: Alliance of Genome Resources curated wild-type expression

Post-embryonic cell of pedigree M.vlpp.

Genes expressed here (4):
- fozi-1 (Formin-homology and zinc finger domains protein 1): (Nematoda Life Stage, immunohistochemistry) PMID:17138663
- hlh-8 (Twist-related protein): (Nematoda Life Stage, in situ reporter) PMID:9716413; (Nematoda Life Stage, immunohistochemistry) PMID:9716413
- lin-12 (lin-12/Notch intracellular domain): (Nematoda Life Stage, in situ reporter) PMID:8647389
- unc-130 (Forkhead box protein unc-130): (Nematoda Life Stage, in situ reporter) PMID:29155044; (Nematoda Life Stage, expression assay) PMID:29155044

Identifier: WBbt:0007190
Parent terms: is a post-embryonic cell; is a VML muscle; is a body wall muscle cell from M lineage
